# mRNA m(6)A methyltransferase activity

Organism: Candida albicans SC5314
Source: Gene Ontology annotations
Aspect: molecular function
Evidence codes: IBA biological aspect of ancestor

Catalysis of the reaction: an adenosine in mRNA + S-adenosyl-L-methionine = an N(6)-methyladenosine in mRNA + H+ + S-adenosyl-L-homocysteine. This activity is the methylation of adenines in mRNA with the consensus sequence RRACH, where R is a purine, and H is C, A, or U.

Genes annotated directly (1):
- CAALFM_C201650WA (mRNA (N6-adenosine)-methyltransferase): enables, IBA

Identifier: GO:0001734
Synonyms: mRNA (N6-adenosine)-methyltransferase activity
Parent terms: is a mRNA methyltransferase activity
